# ZNF92P3

Organism: Homo sapiens
Source: miEAA, NPInter mature

microRNAs (15):
- hsa-miR-103a-2-5p
- hsa-miR-143-3p
- hsa-miR-15b-5p
- hsa-miR-16-1-3p
- hsa-miR-195-3p
- hsa-miR-23a-3p
- hsa-miR-23b-3p
- hsa-miR-23c
- hsa-miR-3167
- hsa-miR-424-5p
- hsa-miR-4770
- hsa-miR-497-3p
- hsa-miR-503-3p
- hsa-miR-6088
- hsa-miR-876-5p
